# penetrating

Organism: Homo sapiens
Source: Harmonizome dataset GeneRIF Biological Term Annotations
Set type: biological term
Association: gene-biological term associations from literature-supported statements describing functions of genes
Measurement: association by literature curation

Genes (16):
AKT1, BDNF, BRCA2, CALCA, CETP, CHGA, DPP4, GNA11, GNAQ, HRAS, HSPBP1, KDR, NOD2, PTK2, PTPN2, VEGFA
